# Light chain deposition disease

Organism: Homo sapiens
Source: Enrichr library Rare Diseases GeneRIF Gene Lists
Set type: genes associated with a disease
Resource: https://www.ncbi.nlm.nih.gov/gene/about-generif

Genes (28):
AGXT, AKT1, APOE, APP, AQP4, B2M, BECN1, CALR, CRYAB, FCGR2A, FTL, HSPB1, IAPP, IGKC, IGL, IGLC2, IL10, IL10RA, KIF5B, LECT2, MTOR, NLRP3, NPNT, PGF, PLA2G6,
PSENEN, STAT3, TTR
